Abnormal Extraembryonic Tissue Physiology MP:0004264
Mus musculus, Enrichr library MGI Mammalian Phenotype Level 4 2024

Set type: genes associated with a phenotype
Resource: http://www.informatics.jax.org/

Genes (10):
Arl8b, Fbxw11, Xbp1, Krt8, Ern1, Chd4, Arc, Fbxl5, Zfp24, Sec23a
